Organism: Homo sapiens
Source: Human Phenotype Ontology gene annotations

Genes with this phenotype in their diseases (1):
- C1QTNF5 (C1q and TNF related 5): Late-onset retinal degeneration (ORPHA:67042, occasional)

Phenotype: Abnormal suspensory ligament of lens morphology
An anomaly of the suspensory ligament of lens, also known as the ciliary zonule. These ligaments represent a series of fibers connecting the ciliary body and lens of the eye, holding the lens in place.
Identifier: HP:0012628
Synonyms: Abnormality of the suspensory ligament of lens; Abnormality of zinn's membrane; Ciliary zonule abnormality; Zonule of zinn abnormality
Parent terms: is a Abnormal anterior eye segment morphology
